Cell type: Mesenchymal stem cell, Placenta
Species: Homo sapiens
Database: CellMarker 2.0
Cell Ontology: CL:0000134
Papers: Retroviral-mediated transfer and functional expression of multidrug resistance gene in human placenta mesenchymal stem cells. Chinese medical journal 2008 (PMID 18701045) | Mesenchymal stem cells in human placental chorionic villi reside in a vascular Niche. Placenta 2010 (PMID 20060164) | Identification of human placenta-derived mesenchymal stem cells involved in re-endothelialization. Journal of cellular physiology 2010 (PMID 20658518) | Effects of hypoxia on differentiation from human placenta-derived mesenchymal stem cells to nucleus pulposus-like cells. The spine journal : official journal of the North American Spine Society 2014 (PMID 24662208) | Mesenchymal stem cell subpopulations: phenotype, property and therapeutic potential. Cellular and molecular life sciences : CMLS 2016 (PMID 27141940)
Tissue: Placenta
Condition: normal

Marker genes (13):
- alpha-SMA: experiment (PMID 20060164)
- CD34 (CD34 molecule): experiment (PMID 24662208)
- CD44 (CD44 molecule (IN blood group)): experiment (PMID 18701045, 24662208)
- ENG (endoglin): experiment (PMID 20060164, 24662208)
- FZD9 (frizzled class receptor 9): reported as CD349; experiment (PMID 20658518)
- HLA-DR: experiment (PMID 24662208)
- ITGA1 (integrin subunit alpha 1): reported as CD49a; experiment (PMID 20060164)
- ITGB1 (integrin subunit beta 1): reported as CD29; experiment (PMID 18701045, 24662208)
- MCAM (melanoma cell adhesion molecule): reported as CD146; experiment (PMID 20060164); review (PMID 27141940)
- NT5E (5'-nucleotidase ecto): reported as CD73; experiment (PMID 18701045, 24662208)
- PTPRC (protein tyrosine phosphatase receptor type C): reported as CD45; experiment (PMID 24662208)
- STRO-1: experiment (PMID 20060164)
- VCAM1 (vascular cell adhesion molecule 1): reported as CD106; experiment (PMID 20060164)
